# VAX2 (ventral anterior homeobox 2)

Organism: Homo sapiens
Source: ChEA3 tissue library, brain
Content: genes co-expressed with the factor in samples of this tissue

Co-expressed genes (300):
RPS4XP22, AC006386.1, AC012005.1, NACA, TFAP2B, RP11-621K7.1, RPS21, RPS26, RP11-452G18.2, FAM110A, RPL24, LCN1P2, DNAJC19P3, MTND3P3, RP11-677O4.5, TRAPPC2P7, AC074033.1, TRAPPC2P5, SNRPGP7, AC127391.3, PTMAP6, RP11-700E23.3, AE000659.41, ELOCP13, ZNF736P2Y,
RP1-81D8.6, KRTAP23-1, CDY2B, IGHVII-78-1, IGLV3-17, RP4-655L22.5, RP11-417P24.1, AC009121.1, AC009237.13, CTD-2358C21.2, RPL7AP13, IGKV2-4, IGKV1OR2-11, IGKV1OR2-9, RP11-378N18.1, IGHV3-54, CTD-2200P10.3, CTD-3216D2.4, HPRT1P3, CRYGGP, RP11-373F14.1, RP11-434J24.3, ZYXP1, RP11-651H2.1, TSPY21P,
ELOCP35, RP5-1193P9.2, IGHV3-65, PHKG1P4, DUX4L1, DUX4L2, DUX4L3, DUX4L5, DUX4L6, TSPY16P, KRT18P53, RP11-395E19.5, PPBPP1, RP11-1437A8.2, IGHD2OR15-2A, IGHD2OR15-2B, PRR20FP, IGLV3-30, AC078974.2, RP11-56L13.6, ELOCP12, ELOCP6, RP11-429G17.2, AC005042.1, AC006499.9,
AC008622.1, AC010518.2, AC011380.1, AC012363.1, AC016734.1, AC022210.1, AC026449.1, AC055866.1, AC063956.1, AC063956.2, AC069499.1, AC073130.2, AC098784.1, AC104581.1, AC105009.1, AL135842.1, AL138751.1, AL158839.1, AL162426.1, AL356135.1, AP001888.1, CH17-184J24.5, CR759815.1, CR847794.1, CT476828.15,
CT476828.7, CT476828.8, GU182339.12, GU182339.6, GU182343.5, GU182347.12, GU182352.6, GU182354.3, GU182354.5, GU182358.3, IGHD1-1, IGHD1-14, IGHD1-20, IGHD1-26, IGHD1-7, IGHD1OR15-1A, IGHD1OR15-1B, IGHD2-15, IGHD2-2, IGHD2-21, IGHD2-8, IGHD3-16, IGHD3-22, IGHD3-3, IGHD3-9,
IGHD4-11, IGHD4-17, IGHD4-23, IGHD4-4, IGHD4OR15-4A, IGHD4OR15-4B, IGHD5-12, IGHD5-18, IGHD5-24, IGHD5-5, IGHD5OR15-5A, IGHD5OR15-5B, IGHD6-13, IGHD6-19, IGHD6-25, IGHD6-6, IGHD7-27, IGHVIII-22-2, MICG, NMTRS-TGA3-1, RP1-66C13.2, RP11-145M9.2, RP11-157B13.10, RP11-324E6.8, RP11-467N20.8,
RP4-655C5.7, RP6-166C19.18, RP6-166C19.23, TEX28P1, TEX28P2, TRBD1, TRDD1, TRDD2, TRDD3, USP9YP24, VN1R105P, WI2-1043J20.1, XXBAC-BCX105G6.11, ZNF736P12Y, GU182353.5, GU182355.5, IGHJ1P, RPL37P21, GU182360.3, RP11-586K12.7, RP11-552E4.4, AL049872.1, AC018902.1, IGLJ4, RP5-1004I9.2,
RP11-564H18.1, MTND1P1, RP11-428G5.4, IGKV2-36, CH17-184J24.3, CH17-184J24.4, CH17-220P3.1, CH17-220P3.2, CH17-220P3.3, AC007322.5, REXO1L9P, TSPY18P, TSPY19P, RP11-453N3.7, RP5-1021I20.7, IGHV1-14, RP11-468N14.3, TRBJ2-1, RP11-147B8.3, IGLV3-31, RP11-275O4.4, RP11-163I18.2, PGBD4P6, IGHVII-67-1, RP3-354N19.1,
GS1-115M3.4, CT476828.1, CT476828.10, CT476828.12, CT476828.13, CT476828.14, CT476828.16, CT476828.17, CT476828.18, CT476828.19, CT476828.2, CT476828.23, CT476828.24, CT476828.25, CT476828.3, CT476828.4, CT476828.6, CT476828.9, RP11-790L1.3, LCE3B, RCC2P2, RP11-443C10.3, RP11-744J10.2, DASS-397D15.5, IGHVII-65-1,
RP11-539E17.3, RP11-726G23.3, RP6-166C19.17, RP6-166C19.20, BNIP3P2, AC003958.6, LL22NC03-102D1.16, RP11-380N8.6, RP11-373F14.2, HSFY7P, HSFY8P, IGHVIII-11-1, IGHVIII-26-1, RAB9AP1, RAB9AP3, RP11-726G23.6, RP11-27G13.5, RP11-736K12.1, IGKV2D-36, KRTAP9-10P, IGHVIII-67-3, IGHV1-12, RP11-413N13.1, RP11-467N20.11, RP1-300I2.3,
MTND2P3, AC010518.3, CTHRC1P1, RP11-390C19.1, AF196972.10, MTND3P20, RP1-249C1.1, RFPL4AP7, IGKV3D-31, SPRR2C, TSPY25P, RP1-43O17.2, TRAJ61, CT47A6, IGHJ2P, RBMY2UP, IGHV3-50, HSFY6P, ZNF736P4Y, TRAJ59, RP11-303G3.10, RP11-75A5.1, RP11-366N18.5, RP11-408E5.8, GU182338.2,
RP13-77O11.12, PTP4A1P5, RP11-109F19.1, RP11-510N19.3, IGHV1-68, CH17-60O17.6, PLCE1P1, IGHV1OR16-2, IGKV3-31, AC010655.1, TRAPPC2P8, CTD-2526L21.2, LINC03052, RP3-433G13.1, GU182357.5, RPS29P13, AC007967.2, RP11-483E23.5, RP3-380C13.2, CTD-2054H24.1, CHEK2P5, AC006070.12, IGHJ3P, AC126407.1, RP11-313I2.6
